Kinase: PRPF4B (pre-mRNA processing factor kinase PRP4K)
Species: Homo sapiens
Database: KEA3, prePPI library
Content: binding partners predicted by PrePPI

Interacting proteins (737):
AAK1 ABI1 ABL1 ABL2 ACAP2 ACVR1 ACVR2A ADAM10 AGGF1 AGO2 AKAP17A AKAP5 AKT1 AKT2 ANAPC4 ANKRD10 ANKRD12 ANKRD13C ANKRD17 ANKRD49 APP AQR ARF6 ARRB1 ARRB2
ATG16L1 ATM ATR ATXN3 AURKA BARD1 BAZ1B BIRC2 BIRC6 BMPR1A BMPR2 BMX BRAF BRCA1 BRF1 BRWD1 BTK BTRC BUB1B CALU CAMK2D CAMKK2 CAND1 CASK CASP3
CASP8 CASP8AP2 CCAR1 CCNA1 CCNA2 CCNB1 CCNC CCND1 CCND2 CCND3 CCNE1 CCNE2 CCNF CCNG1 CCNG2 CCNH CCNK CCNL1 CCNL2 CCNT1 CCNT2 CCNY CCNYL1 CD2BP2 CDC40
CDC5L CDC7 CDK1 CDK10 CDK11A CDK11B CDK12 CDK13 CDK16 CDK17 CDK18 CDK2 CDK3 CDK4 CDK5 CDK5R1 CDK6 CDK7 CDK8 CDK9 CELF1 CENPC CEP57 CERT1 CHEK1
CHEK2 CHUK CILK1 CIP2A CIRSR CIT CLINT1 CLK1 CLK2 CLK3 CLK4 CLNS1A CLTC COPA COPB1 CPAP CPSF2 CPSF3 CPSF6 CPSF7 CRK CRNKL1 CRYZL1 CSDE1 CSK
CSNK1A1 CSNK1D CSNK1E CSNK1G1 CSNK1G3 CSNK2A1 CSNK2A2 CSNK2A3 CSTF1 CSTF2 CSTF2T CSTF3 CTBP1 CTNNB1 CTR9 CUL1 CUL2 CUL3 CUL4A CUL4B CUL5 CWC15 CWC22 DAPK3 DBR1
DCAF1 DCAF13 DCP2 DDR2 DDX1 DDX17 DDX20 DDX23 DDX31 DDX3X DDX41 DDX46 DDX5 DEUP1 DHX15 DHX38 DHX8 DHX9 DICER1 DLG1 DNAJA2 DNAJC2 DSTYK DUSP11 DYNC1I2
DYRK1A DYRK1B DYRK2 EED EEF1A1 EFTUD2 EGFR EIF2AK2 EIF2AK3 EIF2S1 EIF3A EIF3B EIF3E EIF3I EIF4A3 ELAVL1 ELP2 EML4 EML5 EP300 EPB41L3 EPHA4 EPHB2 ERBB3 ERN1
ERN2 ESR1 ESYT2 ETNK1 EWSR1 EXOC1 EXOSC10 EZR FAN1 FBXW11 FBXW2 FBXW7 FCF1 FEM1C FER FGFR1 FIP1L1 FKBP5 FN1 FRG1 FUBP1 FUS FUT8 FYN GABPB1
GEMIN5 GNA12 GNA13 GNAI2 GNAI3 GNAL GNAO1 GNAQ GNAS GNB1 GNB4 GOLGA4 GRB2 GRK2 GRK3 GRK4 GRK5 GRK6 GRSF1 GSK3B GTF2F1 GTF2F2 GTF2I HACE1 HDAC1
HDAC2 HEATR1 HECTD1 HIPK1 HIPK3 HIRA HMGB1 HNRNPA0 HNRNPA1 HNRNPA1L2 HNRNPA2B1 HNRNPA3 HNRNPC HNRNPD HNRNPDL HNRNPF HNRNPH1 HNRNPH2 HNRNPH3 HNRNPK HNRNPL HNRNPM HNRNPR HNRNPU HSP90AA1
HSP90AB1 HSPA4 HSPA5 HSPA8 HSPB3 IBTK IFT80 IGF1R IKBKB ILK INTS2 IRAK1 ITCH ITGA4 ITK JAK1 JAK2 KALRN KHDRBS1 KIDINS220 KIF1C KIF5B KIN KIT KLF13
KRCC1 KSR1 LARP4 LARP7 LATS1 LATS2 LIMK1 LRPPRC LSM8 LUC7L LUC7L2 LUC7L3 LYN MADD MAGOH MAP2K1 MAP2K4 MAP2K7 MAP3K1 MAP3K14 MAP3K15 MAP3K2 MAP3K20 MAP3K3 MAP3K4
MAP3K5 MAP3K7 MAP3K8 MAP4K1 MAP4K3 MAP4K4 MAP4K5 MAPK1 MAPK11 MAPK12 MAPK14 MAPK3 MAPK6 MAPK8 MAPK9 MAPKAPK2 MAPKAPK5 MAPRE1 MARCHF7 MARK2 MARK3 MAST1 MAST3 MASTL MATK
MATR3 MBNL1 MED19 MELK MFAP3 MIER1 MINK1 MLH1 MPHOSPH10 MPHOSPH8 MRE11 MSANTD2 MSH6 MTREX MYC MYLK NBEAL1 NCBP1 NCBP2 NCK1 NDUFA9 NEDD1 NEK1 NEK2 NEK3
NEK4 NEK7 NEK8 NEK9 NFKB1 NIFK NLK NOL10 NOL8 NONO NOP58 NSMAF NTRK1 NUCLEOLIN NUDT21 NUP133 NUP153 NUP160 NUP43 OBI1 OBSL1 OXSR1 PABPC1 PABPC4 PABPN1
PAFAH1B1 PAICS PAK1 PAK2 PAK3 PAK4 PAK5 PAK6 PALS1 PAN2 PAN3 PAPOLA PAPOLG PARN PBK PCBP2 PCF11 PDCD11 PDPK1 PDS5B PHAX PHIP PHKG2 PIK3CA PIK3R1
PIK3R4 PKN2 PLEKHF2 PLK1 PLK3 PLK4 PLRG1 PLS3 PNN POLR2A POLR2B POLR2E POLR3F PPARGC1A PPIG PPIH PPM1B PPP1CA PPP1CB PPP1CC PPP1R12A PPP1R2 PPP1R8 PPP2CA PPP2R1A
PPP2R1B PPP4R2 PPWD1 PRKAA1 PRKAB1 PRKACA PRKACB PRKAR1A PRKAR2A PRKAR2B PRKCA PRKCB PRKCD PRKCE PRKCH PRKCI PRKCQ PRKD1 PRKD3 PRKDC PRKX PRMT5 PRPF18 PRPF19 PRPF3
PRPF31 PRPF38A PRPF38B PRPF39 PRPF4 PRPF40A PRPF40B PRPF6 PRPF8 PSMC6 PSMD1 PTBP1 PTBP2 PTBP3 PTK2 PTK2B PTPN11 PTPN12 PTPN2 PTPRA PUF60 PWP1 PXK RAB14 RAB1A
RACK1 RAD21 RAD23B RAF1 RASA1 RASA2 RB1 RBBP4 RBBP6 RBBP7 RBL1 RBL2 RBM10 RBM12B RBM14 RBM17 RBM22 RBM25 RBM26 RBM27 RBM28 RBM39 RBM4 RBM48 RBM4B
RBM5 RBM6 RBM8A RBMX REPS1 RIOK1 RIOK2 RIOK3 RIPK1 RNASEL RNGTT RNMT RNPC3 RNPS1 ROCK1 ROCK2 RPF1 RPL14 RPL27A RPL5 RPL7 RPS11 RPS4X RPS6KA1 RPS6KA3
RPS6KA5 RPS6KB1 RPS6KC1 RRP1B RSL1D1 RSRC1 RYK SAFB SAP18 SART1 SART3 SCAF11 SCAF8 SCYL2 SCYL3 SEH1L SEM1 SERBP1 SF1 SF3A1 SF3A3 SF3B1 SF3B2 SF3B3 SF3B4
SFN SFPQ SFSWAP SGK3 SHC1 SIK3 SIRT1 SIRT7 SLF1 SLK SLTM SLU7 SMAD4 SMC1A SMG5 SMNDC1 SMU1 SNRK SNRNP200 SNRNP27 SNRNP40 SNRNP48 SNRNP70 SNRPA1 SNRPB
SNRPB2 SNRPD1 SNRPD3 SNRPF SNW1 SPOP SRC SREK1 SREK1IP1 SRP9 SRPK1 SRPK2 SRPK3 SRRM1 SRRM2 SRRT SRSF1 SRSF10 SRSF11 SRSF2 SRSF3 SRSF4 SRSF5 SRSF6 SRSF7
SRSF9 SSB STAT1 STK11 STK17A STK17B STK24 STK25 STK26 STK3 STK35 STK38 STK38L STK4 STRAP SUMO1 SUMO2 SUPT16H SYK SYNCRIP TAB2 TAF1 TAF5 TAOK1 TAOK2
TAOK3 TARDBP TARS1 TASOR2 TBC1D31 TBCK TBK1 TBL1X TBL1XR1 TCERG1 TEC TENT2 TERF1 TGFBR1 TGFBR2 TGS1 THOC1 THOC2 THOC3 TIAL1 TLK1 TLK2 TNIK TNK2 TNKS2
TPR TRA2A TRA2B TRAF6 TRIB3 TRIM28 TRIM37 TRIO TRMT11 TTK TUT4 TUT7 U2AF1 U2AF2 UBE2D3 UBE2I UBR5 UHMK1 ULK3 UPF2 UPF3B USP39 USP7 UTP14A UTP15
UTP18 UTP23 VCP VIRMA VRK1 WASHC2A WBP4 WDR11 WDR12 WDR20 WDR33 WDR36 WDR43 WDR48 WDR5 WDR70 WDR89 WEE1 WSB1 WTAP XPO1 XRCC5 XRN1 XRN2 YBX1
YES1 YTHDC1 YWHAB YWHAE YWHAG YWHAH YWHAQ YWHAZ ZAP70 ZCCHC8 ZNF638 ZRANB2
